fructokinase activity
Aspergillus nidulans FGSC A4, Gene Ontology annotations

Catalysis of the reaction: ATP + D-fructose = ADP + D-fructose 6-phosphate.

Identifier: GO:0008865
Parent terms: is a hexokinase activity
Aspect: molecular function
Evidence codes: IBA biological aspect of ancestor; IEA electronic annotation; ISS sequence or structural similarity

Genes annotated directly (4):
- ANIA_02180 (protein xprF): enables, IBA
- ANIA_02638 (hexokinase hxkB): enables, IBA; IEA
- ANIA_04255 (hexokinase hxkC): enables, IBA
- hxkA: enables, IBA; IEA; ISS
